Organism: Sus scrofa
Source: Gene Ontology annotations
Aspect: biological process
Evidence codes: IBA biological aspect of ancestor; IEA electronic annotation; ISS sequence or structural similarity

Genes annotated directly (3):
- CEP72 (centrosomal protein 72): involved in, IBA
- RAB11A (RAB11A, member RAS oncogene family): involved in, ISS; IEA
- RAB11FIP3 (RAB11 family interacting protein 3): involved in, IEA

Further genes annotated to more specific terms (7):
APC, BICD1, CEP250, MARK4, NUP62, PARD6A, UBXN2B

GO term: regulation of protein localization to centrosome
Any process that modulates the frequency, rate or extent of protein localization to centrosome.
Identifier: GO:1904779
Synonyms: regulation of protein localisation to centrosome
Parent terms: is a regulation of protein localization
Regulates: regulates protein localization to centrosome
Child terms with annotated genes: negative regulation of protein localization to centrosome (1); positive regulation of protein localization to centrosome (6)
